regulation of transcription by RNA polymerase I
Homo sapiens, Harmonizome dataset GO Biological Process Annotations 2023

Any process that modulates the frequency, rate or extent of transcription from an RNA polymerase I promoter. (Gene Ontology, GO_0006356)

Link: http://amigo.geneontology.org/amigo/term/GO_0006356
Set type: biological process
Association: gene-biological process associations from curated gene annotations
Measurement: association by literature curation

Genes (33):
- ACTR6 (actin related protein 6)
- ASIC2 (acid sensing ion channel subunit 2)
- ATF4 (activating transcription factor 4)
- BAZ1B (bromodomain adjacent to zinc finger domain 1B)
- BAZ2A (bromodomain adjacent to zinc finger domain 2A)
- BEND3 (BEN domain containing 3)
- CARM1 (coactivator associated arginine methyltransferase 1)
- CREBBP (CREB binding lysine acetyltransferase)
- DDX21 (DExD-box helicase 21)
- DEK (DEK proto-oncogene)
- DHX33 (DEAH-box helicase 33)
- EIF2AK3 (eukaryotic translation initiation factor 2 alpha kinase 3)
- ERBB2 (erb-b2 receptor tyrosine kinase 2)
- ERCC6 (ERCC excision repair 6, chromatin remodeling factor)
- FLNA (filamin A)
- HEATR1 (HEAT repeat containing 1)
- LYAR (Ly1 antibody reactive)
- MAF1 (MAF1 negative regulator of RNA polymerase III)
- MYBBP1A (MYB binding protein 1a)
- PHF8 (PHD finger protein 8)
- POLR2K (RNA polymerase II, I and III subunit K)
- POLR2L (RNA polymerase II, I and III subunit L)
- PRR7 (proline rich 7, synaptic)
- RASL11A (RAS like family 11 member A)
- SF3B1 (splicing factor 3b subunit 1)
- SIRT7 (sirtuin 7)
- SMARCA5 (SNF2 related chromatin remodeling ATPase 5)
- UBTF (upstream binding transcription factor)
- UBTFL1 (upstream binding transcription factor like 1)
- UBTFL6 (UBTF like 6 (pseudogene))
- UTP15 (UTP15 small subunit processome component)
- WDR43 (WD repeat domain 43)
- WDR75 (WD repeat domain 75)
